Jensen syndrome
Homo sapiens, Enrichr library Rare Diseases GeneRIF ARCHS4 Predictions

Set type: genes associated with a disease
Resource: https://www.ncbi.nlm.nih.gov/gene/about-generif

Genes (200):
SLC41A1, UPF1, PDE4DIP, CLPTM1, HSPB7, CTIF, MYO1C, PKD1, TMEM127, PHLDB1, SRCAP, MINK1, SRRM2, DENND5A, FAM168B, SH3PXD2A, VPS13D, P4HB, STRN, NACC2, UBR4, PLXNB2, INF2, SLC38A3, GRINA,
ZC3H7B, ALDH4A1, MPRIP, SNX33, WNK1, KANK2, DVL3, NFIC, ZDHHC5, PRKACA, KLF9, LIMS2, ATP2A2, GPR107, PRRC2A, C4B, SLC39A14, RP11-958N24.1, SYNPO, MST1, ATRN, WDTC1, ZSWIM8, CLUH, LAMA2,
PPP1R12C, SLC39A7, TJP2, TPCN1, FURIN, ITIH1, ADCY6, C6orf89, C6, SMTN, HDLBP, EPAS1, ANKRD52, MYOM1, MFN2, KIF13A, MAOB, GPC1, FHOD3, MAST2, CIC, TAOK2, C3, NFE2L1, MAT1A,
SAMD4A, SPTBN1, TNS1, MYOZ2, PAH, ACADVL, PPARD, ZCCHC24, SMG5, RXRA, SNX9, ARHGAP35, RAB5B, C1R, ASGR2, ANO6, TMBIM1, MAPKAPK2, ACIN1, MEGF8, BOK, HPR, F11, CPB2, SDF4,
TNS2, SCAF1, HUWE1, CNOT12, C8A, ULK1, ARHGEF10L, LAMP1, ADD1, SIN3B, NCOR2, EPHX1, KHNYN, TF, DAG1, FTCD, INPPL1, ARHGEF17, ABLIM3, BAG6, PHRF1, ZBTB47, ATXN7L3, MOGS, ARHGEF11,
TSPAN9, ABL1, ATN1, AKT1, F7, GBF1, MYO18A, SORBS1, C8B, NID1, SKI, PIP5K1C, TMEM63B, H6PD, APOA5, PALM2AKAP2, LAMC1, POR, SUPT6H, RRBP1, C1S, IGF2R, AFF4, NOMO1, SBF1,
SLC12A4, KDM5C, ERF, AMBP, RHOQ, GLUD1, TOM1L2, ADCY5, ILRUN, KIF1C, COL18A1, LAMB2, MAP3K6, ITIH3, MYBPC3, LDHD, SPTAN1, MYZAP, TFE3, OGDH, PC, NOP9, SEC16A, F2, PXDC1,
RUSF1, PROC, CDC42BPB, PLEKHM2, MAP4, LSS, NDST1, C4A, LRP5, CAMTA2, NEBL, BCL2L2, PTPN23, MTSS2, HRC, TBC1D9B, DAB2IP, TLN1, PPP1R12B, CTNND1, ORM2, DLST, NUCB1, AGT, LRP1
